Organism: Homo sapiens
Source: Harmonizome
Sets of proteins participating in pathways from Reactome, updated for 2024

## Defective DOLK causes DOLK-CDG
Genes: DOLK

## Defective DPM2 causes DPM2-CDG
Genes: DPM1, DPM2, DPM3

## Carnitine synthesis
Genes: ALDH9A1, BBOX1, SHMT1, TMLHE

## Defective CD320 causes MMATC
Genes: CD320, TCN2

## Defective Mismatch Repair Associated With MSH2
Genes: MSH2, MSH3, MSH6

## Defective HEXB causes GM2G2
Genes: HEXB

## Biosynthesis of EPA-derived SPMs
Genes: ALOX15, ALOX5, GPX4, HPGD, LTA4H, PTGS2

## Defective CUBN causes MGA1
Genes: AMN, CBLIF, CUBN

## Defective DHDDS causes RP59
Genes: DHDDS, NUS1

## Defective GFPT1 causes CMSTA1
Genes: GFPT1

## Regulation by TREX1
Genes: TREX1

## Defective DPM1 causes DPM1-CDG
Genes: DPM1, DPM2, DPM3

## Defective LFNG causes SCDO3
Genes: LFNG, NOTCH1, NOTCH2, NOTCH3, NOTCH4

## Defective GGT1 causes GLUTH
Genes: GGT1

## Defective GSS causes GSS deficiency
Genes: GSS

## Defective F9 variant does not activate FX
Genes: F10, F8, F9

## Defective AMN causes MGA1
Genes: AMN, CBLIF, CUBN

## Defective MMACHC causes MAHCC
Genes: MMACHC

## Biosynthesis of DPAn-6 SPMs
Genes: ALOX12, ALOX15

## Defective MUTYH substrate binding
Genes: MUTYH

## Agmatine biosynthesis
Genes: AGMAT, AZIN2

## Defective SLC34A2 causes PALM
Genes: SLC34A2

## Defective MOGS causes CDG-2b
Genes: MOGS

## Defective GALE causes EDG
Genes: GALE

## Defective ABCD4 causes MAHCJ
Genes: ABCD4, LMBRD1

## Defective Base Excision Repair Associated with NTHL1
Genes: NTHL1

## Defective Base Excision Repair Associated with NEIL3
Genes: NEIL3

## Defective Mismatch Repair Associated With PMS2
Genes: MLH1, PMS2

## IKBKB deficiency causes SCID
Genes: CHUK, IKBKB, IKBKG

## Defective CYP2U1 causes SPG56
Genes: CYP2U1


Collection: Reactome Pathways 2024
